# 1st axillary sclerite

Organism: Drosophila melanogaster
Source: FlyBase phenotype annotations (phenotypic class, or the anatomical structure affected)

Sclerite of the wing hinge that articulates with the notal wing processes and the 2nd axillary sclerite. Its anterior end is immediately posterior to the humeral sclerite (FBbt:00004734).

Genes whose perturbation gives this phenotype (1):
- sgg (shaggy): sgg<32> (somatic clone)

Identifier: FBbt:00004738
Synonyms: pterale I
Parent terms: is a axillary sclerite
